NADH dehydrogenase complex assembly
Candida albicans SC5314, Gene Ontology annotations

The aggregation, arrangement and bonding together of a set of components to form an NADH dehydrogenase complex.

Identifier: GO:0010257
Parent terms: is a protein-containing complex assembly
Child terms with annotated genes: mitochondrial respiratory chain complex I assembly (14)
Aspect: biological process
Evidence codes: IBA biological aspect of ancestor

Genes annotated directly (1):
- CAALFM_C101630WA (uncharacterized protein): involved in, IBA

Further genes annotated to more specific terms (14):
- CAALFM_C303340CA (uncharacterized protein)
- CAALFM_C206750CA (uncharacterized protein)
- NDU1
- CAALFM_C200810CA (uncharacterized protein)
- CAALFM_C101010WA (uncharacterized protein)
- CAALFM_C301120WA (uncharacterized protein)
- FESUR1 (Fesur1p)
- CAALFM_C302190CA (uncharacterized protein)
- CAALFM_C109020WA (uncharacterized protein)
- CAALFM_CR07200WA (uncharacterized protein)
- CAALFM_CR00340CA (uncharacterized protein)
- NUO2 (Nuo2p)
- NUO1 (Nuo1p)
- CAALFM_C502990WA (uncharacterized protein)
